Organism: Homo sapiens
Source: TransmiR v3, ChIP-seq

Level 1: binding at a predicted promoter (4):
hsa-mir-8089, hsa-mir-12136, hsa-mir-1302-3, hsa-mir-4477a

Transcription factor: ZSCAN5A (zinc finger and SCAN domain containing 5A)
